PD242978
Homo sapiens, Probes & Drugs

Targets (4):
- PKN1 (protein kinase N1): biochemical pActivity 4.5
- ALDH1A1 (aldehyde dehydrogenase 1 family member A1): biochemical pActivity 4.4
- PKN2 (protein kinase N2): biochemical pActivity 5.26
- KDM4E (lysine demethylase 4E): biochemical pActivity 4.55
